Gene list: dna ligase iv complex
Species: Homo sapiens
Database: Harmonizome dataset COMPARTMENTS Text-mining Protein Localization Evidence Scores
Description: A eukaryotically conserved protein complex that contains DNA ligase IV and is involved in DNA repair by non-homologous end joining; in addition to the ligase, the complex also contains XRCC4 or a homolog, e.g. Saccharomyces Lif1p. (Gene Ontology, GO_0032807)
Set type: cellular component
Association: protein-cellular component associations from automated text-mining of biomedical literature
Measurement: association by text-mining

Genes (17):
- XRCC4 (X-ray repair cross complementing 4)
- LIG4 (DNA ligase 4)
- NHEJ1 (non-homologous end joining factor 1)
- PRKDC (protein kinase, DNA-activated, catalytic subunit)
- APLF (aprataxin and PNKP like factor)
- PARP3 (poly(ADP-ribose) polymerase family member 3)
- XRCC6 (X-ray repair cross complementing 6)
- POLM (DNA polymerase mu)
- AHNAK (AHNAK nucleoprotein)
- POLL (DNA polymerase lambda)
- XRCC1 (X-ray repair cross complementing 1)
- LIG3 (DNA ligase 3)
- WRN (WRN RecQ like helicase)
- ATM (ATM serine/threonine kinase)
- RAD52 (RAD52 DNA repair protein)
- BRCA2 (BRCA2 DNA repair associated)
- PARP1 (poly(ADP-ribose) polymerase 1)
